DYRK2 (dual specificity tyrosine phosphorylation regulated kinase 2)
Homo sapiens, PTMsigDB

Category: kinase substrate sites from in vitro kinase-to-phosphosite screens

Substrates and sites (279):
- A0A2R8YCW1: S579
- AARS2: T673
- ACACA: S104
- ACLY: S656
- ACOT7: S140
- ADD1: S12
- AFAP1: S264
- AGPS: T68; T74
- AHNAK: S230; S41; S93
- AKT1: S62
- AKT1S1: S82
- ALPP: T117
- APPL1: S393; S401; T399
- ARFGAP1: S343
- ARFIP2: S222
- ARHGAP21: S476
- ARHGDIA: T160
- ATF2: T69; T71
- ATF7: T51; T53
- ATP2B1: S1101
- ATP5F1A: T64
- ATP5IF1: S63
- ATXN2L: S111; S559
- BAG3: S173
- BAG6 (BAG cochaperone 6): S1098
- BET1L: S9
- BIN1: T276
- C11orf58: S17
- CAD: S1038
- CAPG: S303
- CAPZB: S245
- CARHSP1: S30; S32
- CAST: S449
- CC2D1A: S208; T204
- CCDC9 (coiled-coil domain containing 9): S521
- CD44: T720
- CDC123: S299
- CDC5L (cell division cycle 5 like): T385; T396
- CHMP2A: S203
- CIAPIN1: S259
- CKB: S163; T35
- CLNS1A: S195; S197; T223
- CNOT12: S494; S498; S601; T710
- COLGALT1: S616
- COPB2: T799
- COPG1: T37
- CPNE3: S240
- CPS1: S1079
- CSDE1: S584
- CSNK1A1 (casein kinase 1 alpha 1): T321
- CTNND1: S861
- CTPS1: S574; S578; S210
- CTTN: T399; T401
- DBN1: T331; T346
- DCP1A (decapping mRNA 1A): S485; S487; T493
- DDX1: S481
- DDX17: S492
- DDX20: T705
- DDX39A: S25
- DHX36: S283
- DIABLO: S177
- DIDO1: T1469
- DNM1L: S126
- DNPH1: S169
- DPF2: S151
- EEF2: S595; S502
- EHBP1: S397; S401
- EHBP1L1 (EH domain binding protein 1 like 1): S1164
- EIF2A: S481; T487
- EIF3D: S259
- EIF3H: S290
- EIF4E: T11
- EIF4E2: T68
- EIF5B: S183
- ENO1: S272
- EPB41L2: S386
- EPRS1: S891; T737; T898
- ESYT1: S1034
- FARP1: S510; S514
- FBXO4: S12
- FIP1L1: T420
- FKBP4: S15
- FLNA: S1522; S1533; S2311; S2319; S1338; S1343
- FOXK1: S445
- FXR2: S603
- GATAD2A: S100
- GCLC (glutamate-cysteine ligase catalytic subunit): S215
- GIGYF2: S236
- GLUD2: T410
- GOLPH3L: S68
- GPI: S107; T109
- GPS1: S481
- GSPT1: S62
- GSTO1: S13
- GTPBP1: S8; S12; S6
- H1-4: T18
- H3-5: T45
- HDGFL2: S652; S370
- HMCES: S50
- HNRNPA2B1: S198; S199; S351; S324
- HNRNPA3: S333; S334
- HNRNPL: S101
- HNRNPU: S252; S248
- HSD17B4: S180
- HSF1: S344; T367
- HSP90AB1: S718
- HSPA4: S408
- HSPA4L: S586
- HSPB1: S83
- HSPD1: S225
- HUWE1: S2887; S2888; T2889
- HYPK: S65
- IGF2BP2: S99
- IRGQ: S44
- KHDRBS1: S35; T33
- KIF1B: T601
- KLHDC4: S62
- KPNA2: S55; S62
- KPNB1: S12
- KRI1: S628; S639; S93
- KTI12: S184
- LARP1: S444; T768; T449
- LASP1: T104
- LIMCH1: S1055; S1066; S51; S58; T56
- LMNA: S390; S392
- LPIN2: T291
- LRRFIP1: S677; S16
- LSR: S209
- MACF1: S4136
- MAP2K6 (mitogen-activated protein kinase kinase 6): T28
- MAP3K2: S164
- MAP4: T585
- MARCKS: S27
- MCM6: T266
- MCMBP: T160
- MDH1: S243
- MEPCE: S69
- MPST: S15; S17
- MSN (moesin): S468; T465; T469
- MTA2: S53
- MTDH: T143
- MTRR: S171
- MTUS1: S1210; S1214
- MYCBP: T56
- MYH10: S1013
- MYH9: S1915; S1892
- MYO1E: S1009; T1011
- NAP1L1: T62
- NCAPD2: T1339
- NCAPH: S81
- NCK1: S89; S91
- NDRG3: S245; S252; S272
- NEK9: S29
- NHERF1: S280
- NIBAN2: S678; S683; S611; S628; S633
- NIFK: T234; T238
- NQO1: S82
- NSDHL: S106
- NSUN2: S716; T720
- NUCLEOLIN: S563
- O15320-8: S437; S442
- OGFR: S349
- OSBP: T326; T332
- PABIR1: S143; S147
- PABIR2: S115; S119
- PACSIN3: S319
- PAFAH1B1: S109
- PAFAH1B3: T12
- PARD3: S383; S728; S730
- PCBP1: S190
- PDCD6IP: T724; T741
- PDIA6: S245
- PDXDC1: T600
- PFDN2: S22
- PFKM: S636
- PGM1: S485
- PHGDH (phosphoglycerate dehydrogenase): T78
- PLA2G4A: S724
- PLIN3 (perilipin 3): S205; S163; S167; T204
- PLS3: S339
- POLD1: S60
- POLR1C: S258
- PPA2: S317
- PPFIA1: S666
- PPFIBP1: S846
- PPP1R35: S47; S52
- PPP6R3: S772
- PRKAA2: S176
- PRKAR1A: S77; S83
- PRKCSH: S343; S349; S439
- PRP4K: S580
- PRRC2C: S1249
- PSMA4 (proteasome 20S subunit alpha 4): S13
- PSMA5: S16
- PSMA7: S11
- PSMC4: S19; S21; T25
- PUS1: S387
- Q9H3K6: T76
- RABEPK: S82
- RAF1: S244
- RAMAC: S36
- RANBP2: T1144
- RBMX: S317
- RELCH: S180; S182
- ROCK2: S423; S425
- RPL29: S142
- RPL3: S265
- RPL4: S55
- RPL5: S230; T232
- RPL8: S14
- RPLP2 (ribosomal protein lateral stalk subunit P2): S74; S79
- RPS14: S114; T107
- RPS2: S190
- RPS27: S11
- RPS6KA4: S682; T687
- RRBP1: S1277
- RRM1: S559
- RTCB (RNA 2',3'-cyclic phosphate and 5'-OH ligase): S300
- RUVBL2: T360
- RWDD4: S28
- SCRIB: S1232; S504; S1579; S1581
- SDE2: S183
- SEC16A (SEC16 homolog A, endoplasmic reticulum export factor): S125; T129; S153
- SEC31A: S799
- SEPHS1: T316
- SF3B1 (splicing factor 3b subunit 1): T223; T227
- SGTA: T81
- SHMT2: T399
- SHTN1: S532; S494; T537
- SLC1A5: S265
- SLC7A5: S35
- SMARCE1: S316; S317
- SMC4: S41; T44
- SNTB1: S87
- SNW1: S224; S234
- SNX2: S119
- SPAG9: S194; S1174
- SPTBN1: T2195
- SQSTM1: S272; T269
- SRPRB: S257
- SRRM2: S1318; S1320; S1326; S1329; S377; S1550; S1552; S1102; T384
- SRSF3: S5
- SRSF6: S301; S303; S299
- SRSF9: S211; S216
- STAT3: S691; S701
- STIM1: S618
- STIP1: S481
- STRIP1: S335; S339
- STRN: S217
- SUPT6H: T1539
- TAB1 (TGF-beta activated kinase 1 (MAP3K7) binding protein 1): S378
- TBC1D15: T672
- TBCC: S330
- TES: T206
- TFG: S197
- THRAP3: S232
- TJP1: S912
- TKT: S439
- TMPO: T74
- TOE1: S345
- TOMM70: S91
- TPI1: T214
- TPR: T653
- TRIM25: S100
- TRIM28: S417; S471; T415
- TRIP10: S298
- TSNAX (translin associated factor X): S33
- TWF1: S143
- UBAP2L: S470
- UGDH (UDP-glucose 6-dehydrogenase): T88
- USO1: S851
- USP16: S242
- USP20 (ubiquitin specific peptidase 20): T377
- VPS35: S783
- WBP11: S237
- WDR44: S561
- WNK1: S1014
- XRCC6: S6
- ZFYVE19: T68
